Organism: Xenopus tropicalis
Source: Gene Ontology annotations
Aspect: cellular component
Evidence codes: IBA biological aspect of ancestor; IEA electronic annotation; ISS sequence or structural similarity

Genes annotated directly (2):
- morn5 (MORN repeat containing 5): located in, ISS
- rsph9 (radial spoke head 9 homolog): located in, ISS

Genes annotated directly: located in, IEA (4):
- dnah1 (dynein axonemal heavy chain 1)
- dnah12 (dynein, axonemal, heavy chain 12)
- dnajb13 (DnaJ heat shock protein family (Hsp40) member B13)
- ift88 (intraflagellar transport 88)

Genes annotated directly: is active in, IBA (28):
abhd2, cfap251, cfap61, cfap65, drc4, iqcg, LOC100489248, LOC100490189, LOC100493511, LOC100496251, LOC101730880, LOC101730911, LOC101734221, LOC105946870, LOC105947023, LOC116408257, LOC116409496, LOC116409788, LOC116410516, LOC116411000, rsph1, saxo2, spaca9, tekt3, tekt4,
ttc29, ttll3, XB5950141

Further genes annotated to more specific terms (8):
adgb, cfap69, drc8, ptchd3, spag6, spef2, tacr1, tacr3

GO term: sperm flagellum
A microtubule-based flagellum (or cilium) that is part of a sperm, a mature male germ cell that develops from a spermatid.
Identifier: GO:0036126
Synonyms: sperm cilium; sperm tail
Parent terms: is a 9+2 motile cilium
Child terms with annotated genes: sperm midpiece (6); sperm annulus (1); sperm principal piece (2)
